# Pyruvic acid

Organism: Homo sapiens
Source: Harmonizome dataset HMDB Metabolites of Enzymes
Set type: metabolite
Association: protein-metabolite associations by manual literature curation
Measurement: association by literature curation

A 2-oxo monocarboxylic acid that is the 2-keto derivative of propionic acid. It is a metabolite obtained during glycolysis. (Chemical Entities of Biological Interest Ontology, CHEBI_32816)

Genes (58):
KYAT1, ADCY4, AMD1, HOGA1, AGXT, SCLY, ADCY5, GPT, ME3, ADCY1, CTH, NPL, DLAT, ADCY9, TST, PKLR, PISD, DLD, ADCY6, SLC16A10, KYAT3, PKM, ABAT, SDS, GPT2,
SLC16A2, HDC, SLC16A3, HACL2, PC, SLC16A5, LDHAL6A, SLC16A6, PDHA1, ME1, ADCY7, SLC16A8, SLC16A1, SLC16A7, ME2, SDSL, MPST, SRR, LDHD, LDHA, FAHD1, PDHA2, LDHB, SLCO2A1, LDHC,
LDHAL6B, SLC16A4, AGXT2, ADCY2, PDHB, DAO, ADCY3, ADCY8

Link: http://www.hmdb.ca/metabolites/HMDB00243
